Organism: Homo sapiens
Source: ChEA3 tissue library, upper GI
Content: genes co-expressed with the factor in samples of this tissue

Co-expressed genes (300):
RP11-613M10.9, PMAIP1, NCF1C, LILRB3, LY86, NPM1P51, SETP11, RP11-122G18.9, HSPD1P10, RP11-129H15.4, RP5-836E8.1, SUB1P1, CLEC10A, CEACAM4, OR7E106P, RP11-2G17.1, NLRC4, CCL3L3, SIGLEC12, IL18RAP, RPL27AP8, RP11-395C3.1, HLA-DPB1, RP11-344H11.5, SLC35B2,
CYTIP, P2RY6, CCL3L1, TRH, CCL3, BIN2, RP11-490G8.1, RASGRP2, SCAF11, PNMA5, HLA-DQB1, EEF1DP7, HLA-DMB, DNAH1, ARHGEF6, C9orf72, CD300LF, TMED10, SEMA4A, TLR8, HNRNPA1P42, H3C4, RP11-232L2.1, TRIB1, FGR,
FCMR, CTD-2207O23.10, PARVG, RP3-522P13.2, TYMP, SLC20A1, SOWAHD, TPT1, DDX60L, CD14, PTPRC, QSER1, ZMAT1, CYBA, SYTL3, PI4KA, GNA13, AAR2, ADAM5, B3GNT2, LIPA, STK17B, DIDO1, JAML, PIK3CG,
PICALM, HEXD, PKIB, PDCL3, TNFSF4, SRRM2, PARP14, FAM78A, SLC38A2, CASP1, BMS1P16, BANF2, EXOC8, GPR108, RP11-809N15.3, VAMP7, AP1G2, SPNS3, BATF3, RSAD1, HBEGF, IRF8, RP11-835E18.4, INCENP, APPL2,
RPSAP41, CTSA, GRPEL1, BSND, TFEB, TOP3B, TAS2R15P, SMAP2, RPL27AP, CHAD, RNASET2, CCL4, CTNND1, LYPLA1, KDM5D, VSIR, RP1-232L22__B.1, VEGFA, IVNS1ABP, DNM2, EVI2A, ATRN, THEMIS2, CANX, LAPTM5,
ERGIC1, STAT6, CDC42, ADAR, TNFRSF1A, EMB, IGFLR1, MYO15B, BRPF1, AARS1, EMILIN2, MON2, HSP90AB2P, CD53, SLC30A1, FES, RP11-215A21.2, ITPR3, MUC5AC, TNRC18P1, FYB1, ACIN1, DOP1A, VPS39, LPAR5,
ZNFX1, PCDHGA4, PARP10, PPP1CC, HLA-DPA1, GALNT6, PIK3C2B, ZFP62, VAMP3, ACADVL, PFKL, SETD5, ACER2, ARHGEF11, PREX1, MLLT6, RP11-407N17.3, ABCC3, KCNH5, TNKS, GAK, TSSK4, APP, GTF2IP4, TMEM259,
RANBP6, EIF3D, ACSS2, DDX60, RP11-504G3.4, ARHGAP9, EEF2, MLPH, UBC, DGKD, CCR2, RNF19A, TM9SF4, NFE2L1, UNC5CL, CXorf38, HNRNPH1, DAPK1, PLLP, HSF4, RECQL, PIK3C2A, SDHAP2, SEL1L3, IMPDH2,
RGS16, LRCH4, KBTBD8, PIGZ, PYROXD1, EXOC7, FER1L4, NCF2, RP11-400G3.5, CGN, DNAJA4, TJP2, SETX, LILRA1, HDLBP, GPRIN3, TRAPPC10, ACTR2, PSAP, UHMK1, MRPL35P2, ITPRID2, GGT7, LENG8, NPIPB5,
HLA-DRB3, KLF5, CTD-2302E22.1, NHEJ1, RUSF1, CYBB, COQ8A, SLC2A3, LRBA, CTB-133G6.1, RNF133, HLA-DRB1, MUM1, PLXNB2, PTPN11, RP11-298I3.5, RP11-5A19.5, NSMAF, TAS2R5, ERN2, USP32P3, OSBP, NANOGP5, IFI16, ORC5,
EIF4B, GTF2I, USP15, MTRNR2L13, PRDX3P4, TCIRG1, LIMK2, PILRB, PPP1R3D, SPTBN1, KLHL4, GANAB, RP5-1041C10.3, GS1-124K5.12, CLEC4A, TMC6, GATA4, RPS15AP16, DDX17, ABCC5, FCHSD1, HID1, NCOA3, ABI3, HERC1,
RBL1, CBX4, ENTPD5, BTAF1, DYRK1A, CSF2RB, RP11-941H19.1, CST3, HLA-DRB4, RNF213, AC109631.1, OSBPL11, GNS, CHMP4BP1, CSF1R, EEF1A1P13, RPL30P12, LY6G6C, CHD2, ATP7B, SLC38A10, ADAMTS7P3, PCSK6, CD164, DOCK5

Transcription factor: STAT2 (signal transducer and activator of transcription 2)
